Cell type: Macrophage, Thyroid, Thyroid Cancer
Species: Homo sapiens
Database: CellMarker 2.0
Cell Ontology: CL:0000235
Papers: Characterizing dedifferentiation of thyroid cancer by integrated analysis. Science advances 2021 (PMID 34321197)
Tissue: Thyroid
Condition: Thyroid Cancer

Marker genes (1):
- CD68 (CD68 molecule): experiment (PMID 34321197)
